Organism: Homo sapiens
Source: Orphanet rare diseases and associated genes

Associated genes (1):
- BTD: disease-causing germline mutation(s), PMID:20301497

Disease: Biotinidase deficiency
A late-onset form of multiple carboxylase deficiency, an inborn error of biotin metabolism that, if untreated, is characterized by seizures, breathing difficulties, hypotonia, skin rash, alopecia, hearing loss and delayed development.
Identifier: ORPHA:79241
Parent terms: is a Disorder of other vitamins and cofactors metabolism and transport; is a Neurometabolic disease; is a Rare hereditary metabolic disease with peripheral neuropathy
